Organism: Xenopus laevis
Source: Gene Ontology annotations
Aspect: molecular function
Evidence codes: IEA electronic annotation; ISS sequence or structural similarity

Genes annotated directly (1):
- colec11.L (collectin subfamily member 11 L homeolog): enables, ISS

Genes annotated directly: enables, IEA (6):
fucol-e.2.S, fucolectin-e.S, ptx.S, XB5774338.L, XB5899881.L, XB5953580.L

GO term: fucose binding
Binding to fucose, the pentose 6-deoxygalactose.
Identifier: GO:0042806
Parent terms: is a monosaccharide binding
